Decamethonium
Homo sapiens, Enrichr library IDG Drug Targets 2022

Set type: protein targets of a drug or compound
Resource: https://drugcentral.org/

Genes (10):
CHRM2, CHRNB1, HRH3, CHRNE, CHRNA4, CHRNA1, CHRNG, CHRND, CHRNB2, ACHE
